Organism: Candida tropicalis MYA-3404
Source: Gene Ontology annotations
Aspect: biological process
Evidence codes: IEA electronic annotation

Genes annotated directly (3):
- PMM1 (phosphomannomutase): acts upstream of or within, IEA
- VAN1 (Van1p): acts upstream of or within, IEA
- PMR1 (Ca(2+)/Mn(2+)-transporting P-type ATPase): acts upstream of or within, IEA

GO term: mannose biosynthetic process
The chemical reactions and pathways resulting in the formation of mannose, the aldohexose manno-hexose, the C-2 epimer of glucose.
Identifier: GO:0019307
Synonyms: mannose anabolism; mannose biosynthesis; mannose formation; mannose synthesis
Parent terms: is a mannose metabolic process; is a hexose biosynthetic process
